Organism: Homo sapiens
Source: miEAA, miRPathDB Reactome mature

microRNAs (56):
hsa-miR-100-5p hsa-miR-1178-3p hsa-miR-1199-3p hsa-miR-124-3p hsa-miR-125a-5p hsa-miR-125b-5p hsa-miR-126-3p hsa-miR-1268a hsa-miR-1268b hsa-miR-130a-3p hsa-miR-130b-3p hsa-miR-133a-5p hsa-miR-133b hsa-miR-139-5p hsa-miR-143-3p hsa-miR-145-5p hsa-miR-146a-5p hsa-miR-146b-5p hsa-miR-155-5p hsa-miR-184 hsa-miR-185-5p hsa-miR-193a-3p hsa-miR-200a-3p hsa-miR-200b-3p hsa-miR-200c-3p
hsa-miR-203a-3p hsa-miR-205-5p hsa-miR-2054 hsa-miR-22-3p hsa-miR-221-3p hsa-miR-224-5p hsa-miR-23b-3p hsa-miR-2861 hsa-miR-29a-3p hsa-miR-29b-3p hsa-miR-301a-3p hsa-miR-301b-3p hsa-miR-3143 hsa-miR-365a-3p hsa-miR-3666 hsa-miR-3678-3p hsa-miR-378a-3p hsa-miR-422a hsa-miR-429 hsa-miR-4295 hsa-miR-433-3p hsa-miR-454-3p hsa-miR-4632-3p hsa-miR-4643 hsa-miR-4724-5p
hsa-miR-488-3p hsa-miR-585-3p hsa-miR-653-5p hsa-miR-6716-5p hsa-miR-708-5p hsa-miR-7109-3p

microRNA set: Signaling by ERBB2
